Set: SLR25
Species: Homo sapiens
Database: Harmonizome dataset CCLE Cell Line Gene CNV Profiles
Description: cell line derived from kidney (Cancer Cell Line Encyclopedia)
Set type: cell line
Association: gene-cell line associations by copy number variation of gene across cell lines
Measurement: copy number variation by microarray

High copy number (614):
TRIM69, SNX29, FSTL5, DNAJC1, PAPPA2, BRINP2, MPG, COP1, GNG7, BRAF, DZIP1L, MIR3912, NPM1, GABRP, LINC01366, MIR378E, C5orf58, FOXI1, KCNMB1, LCP2, MLLT10, FGF18, POLR3K, SPDL1, KIAA0040,
MRPS14, CACYBP, TNN, MIR488, SNORD77, SNORD44, GAS5-AS1, SNORD79, SNORD47, SNORD76, SNORD81, SNORD78, SNORD80, GAS5, ZBTB37, SNORD74, SNORD75, SERPINC1, PIGC, C1orf105, ASTN1, MIR214, DNM3OS, MIR3120, MIR199A2,
OSBP2, NUDCD2, CCNG1, AUTS2, GABRG2, FAM234A, ARHGDIG, RGS11, EFCAB9, UBTD2, SH3PXD2B, TLX3, LUC7L, RANBP17, MIR218-2, MIR585, SNRNP25, RHBDF1, RABGAP1L, BNIP1, NKX2-5, STC2, LOC285593, TEX35, MIR4424,
C1orf220, SCARNA3, TOP1P1, FMO4, MIR5587, LINC00235, TNFSF4, TNFSF18, MIR3176, CAPN15, LOC100506023, PRDX6, SUCO, PRR35, NHLRC4, PIGQ, SLC9C2, CENPL, DARS2, KLHL20, METTL13, HMMR, MAT2B, FASLG, LOC100268168,
RPL26L1, ERGIC1, SNORA74B, ATP6V0E1, CREBRF, BOD1, PDIA2, NME4, DECR2, PGAP6, LOC100134368, RAB11FIP3, AXIN1, RAB40C, KCNIP1, MRPL28, NPRL3, LOC730159, ANKRD45, NEURL1B, TOR3A, FAM20B, ANGPTL1, TRG-AS1, RALGPS2,
FBXW11, HBA2, HBQ1, HBM, HBA1, MYOC, PRRC2C, FLJ16171, MIR4634, MSX2, RARS1, FBLL1, MIR103B1, MIR103A1, PANK3, DUSP1, WWC1, NSG2, C5orf47, CPEB4, DRD1, SFXN1, CPLX2, HRH2, TNR,
C1QTNF8, SSTR5-AS1, SSTR5, LMF1, SOX8, CCDC88A, LOC730102, RASAL2-AS1, TPSB2, TPSAB1, GNPTG, BAIAP3, TSR3, UBE2I, TPSD1, DNM3, VAMP4, TPSG1, SHLD2P3, CACNA1H, ABL2, CRAMP1, UNKL, KIAA1191, ARL10,
CLTB, NOP16, HIGD2A, RNF44, FAF2, LOC202181, GNG13, PRR25, MIR662, CHTF18, ANTKMT, CCDC78, CIAO3, HAGHL, METRN, RPUSD1, B4GALT7, SEC16B, TRIM64C, MIR3177, JPT2, UQCC4, TMEM204, SIMC1, PRSS27,
ZSCAN32, ZNF174, OR2C1, MTRNR2L4, ZNF597, NAA60, C16orf90, RAB26, MIR3180-5, SNORD60, MIR4516, MIR1225, PKD1, CDHR2, RXRG, STYXL2, MAEL, ILDR2, GPA33, PRSS58, FBXL16, MLST8, CASKIN1, TRAF7, ECI1,
E4F1, BRICD5, DNASE1L2, PGP, MSLN, MEFV, ZNF200, OR1F1, OR1F2P, GMCL2, HNRNPAB, PHYKPL, TMED9, DDX41, PDLIM7, DOK3, FAM193B, ZNF75A, LINC00921, TIGD7, ZNF263, TRIM49B, RASAL2, TRIM51G, CCDC154,
CLCN7, IFT140, NLRC3, IFT38, LOC643201, MCRIP2, METTL26, WFIKKN1, WDR90, STUB1, RHOT2, RHBDL1, WDR24, JMJD8, MIR3178, AMDHD2, CEMP1, NTN3, ATP6V0C, TBC1D24, TEDC2, CCNF, ABCA17P, TMCO1, MIR3658,
MGST3, LOC440700, ALDH9A1, PTX4, IRGM, LOC100507387, INSYN2B, SLX4, DNASE1, MIR921, FAM78B, CREG1, CD247, POU2F1, MIR1915HG, MIR1915, SKIDA1, SNCB, MIR4281, EIF4E1B, GRK6, PRR7-AS1, PRR7, SLC34A1, PFN3,
F12, RGS14, DBN1, LMAN2, TSPAN17, ELOB, SRRM2, SRRM2-AS1, MIR3677, RNPS1, MIR4717, MIR940, ABCA3, CLK4, ZNF354A, ZNF454, AACSP1, ZNF354C, ZNF879, ZFP2, GRM6, NUBP2, SPSB3, IGFALS, MRPS34,
NME3, EME2, DOCK2, MAPK8IP3, SNORA64, SNORA10, SNHG9, RPS2, SNORA78, HAGH, LINC00578, RPL3L, NHERF2, MSRB1, NPW, NTHL1, NDUFB10, SYNGR3, GFER, ZNF598, NOXO1, TBL3, RNF151, HS3ST6, FAHD1,
MEIOB, LINC00254, TELO2, CNTN6, LRRC52, ZSCAN10, ZNF213, ZNF205, ZNF205-AS1, PRSS21, PRSS33, PRSS30P, ZG16B, PRSS41, FLYWCH2, PRSS22, KREMEN2, FLYWCH1, GPRIN1, TSC2, FAM153B, LINC00847, HEIH, MGAT1, ZFP62,
OR2Y1, SLC19A2, BLZF1, CCDC181, HK3, FGFR4, PRELID1, RAB24, MXD3, ZNF346, NSD1, UIMC1, SMIM22, ROGDI, GLYR1, UBN1, RMND5B, NHP2, PROP1, RUFY1, HNRNPH1, ZNF354B, LOC400794, TNFRSF12A, CLDN9,
HCFC1R1, CLDN6, MMP25, LOC100128770, THOC6, BICDL2, IL32, PAQR4, GREP1, PKMYT1, DNAAF8, SEPTIN12, ZNF500, LOC728554, MAML1, CANX, TRAP1, CREBBP, ADCY9, F5, SELP, SELL, UNC5A, N4BP3, UCK2,
OR4S1, EXOC6B, OSTCP1, MIR3918, COL23A1, MIR3119-2, NTMT2, MIR3119-1, SQSTM1, LTC4S, MGAT4B, MIR1229, TBC1D9B, MRNIP, OR4X1, OR4X2, OR4B1, NUDT16L1, LINC02901, OR4C3, VASN, CORO7-PAM16, CORO7, PAM16, LINC01142,
GORAB, FMO6P, MIR1295B, MIR1295A, FMO3, EZR, SELE, UBALD1, C16orf96, MGRN1, BTNL8, DNAJA3, ANKS3, SYTL3, HBZ, CDIP1, NMRAL1, HMOX2, MAPK9, RASGEF1C, MIR340, RNF130, NAGPA-AS1, LOC100130992, EBLN1,
PDPR, BTNL9, FMO2, FMO1, PTF1A, MSRB2, OR4C45, GLIS2, PRRX1, SPATA31J1, LOC652276, MROH9, ADAMTS2, FLJ42627, TRIM52, MIR4638, TRIM41, SNORD96A, SNORD95, RACK1, SPAG6, LOC100499489, FAM153CP, LINC00626, NAGPA,
ALG1, EEF2KMT, C16orf89, COMMD3, KIFAP3, GFPT2, LOC100507501, ARMC3, TFAP4, OR4A47, SRL, FIRRM, SCGB3A1, FLT4, PTPRJ, SEC14L5, BMI1, COMMD3-BMI1, ATP1B1, KIF1B, PPL, BTNL3, PDPK1, NME7, CNOT6,
OTUD1, TRIM7, CDC73, OR2V2, FRMPD2, CBY3, OR2V1, C10orf67, APBB1IP, FAM238B, PDSS1, FAM238A, GAD2, KCTD5, MYO3A, MASTL, YME1L1, ACBD5, LRRC37A6P, MIR603, GPR158-AS1, PTCHD3, DUSP22, ERVK13-1, FAM153A,
ABI1, ANKRD26, ARHGAP21, PRTFDC1, THNSL1, ENKUR, PIP4K2A, MPC2, GPR161, SFT2D2, TIPRL, DCAF6, XCL2, LOC100505918, MIR557, XCL1, SLIT3, ANKRD36BP1, TBX19, ADCY10, CEP350, FAM163A, TOR1AIP2, TOR1AIP1, STK10,
NPHS2, TDRD5, RGSL1, LINC00272, GLUL, TEDDM1, FLJ23867, LHX4-AS1, QSOX1, LHX4, MC5R, ZNF648, RNASEL, LOC284648, RGS16, RGS8, CXADRP3, POTEC, MIR4526, MIMS1, RNMT, MIR3121, RC3H1, GPR52, CYP4F35P,
DHX9, KIAA1614, MC2R, MIR5190, BHLHE40, STX6, LINC01699, MR1, IER5, NPL, PTGS2, PLA2G4A, SHCBP1L, PDXDC1

Low copy number (361):
KCNU1, TSPAN8, MIR4453HG, CD2, RNF19B, LOC100506801, OR10H2, MIR4453, LINC00869, ANXA2P3, GREM2, HMBOX1, SLC44A3, FBRSL1, LINC00507, SLC24A1, VANGL2, FBXW7, ARSG, UNC93B1, KIF13B, LRRTM3, SLC16A6, TRAPPC3, KLF17,
LINC00242, EIF2AK4, OLIG2, ADORA2A, ADARB2, SGSM3, BARD1, GDF2, INTS14, CEACAM20, ARIH1, H2BC18, ISCA1, TUT7, LOC100506834, GAS1, ROR1, NEGR1, LRRC4C, VLDLR, SLFN12, DAB2IP, LINC00574, CCNI, SEPTIN11,
DEFB127, VEZT, CTNNA3, ANKRD44, EFCAB6, ESRP1, AASS, VWC2L, VWC2L-IT1, COMMD9, PDZRN3, NAA35, SGMS1, LOC494127, LINC02872, CTSL, ALKBH3-AS1, ALKBH3, CDK20, SPATA31E1, LOC392364, CTSLP8, SPIDR, ST7, GUCA1C,
FBXL13, GOLM1, ZMAT4, MREG, CTSL3P, EIF3E, SCP2, SUCLG2, SH2D4B, HERC1, ABLIM1, FGD6, LOC440173, TEX2, PATJ, DOK5, MIR605, PPP5C, ECE1, DNAJC6, LARGE1, KDM4C, DENND2C, BCAS2, STPG2,
RERE, ATP11C, OPRM1, DIRC3, BAZ2B, LINC00898, CSMD1, CRYBB2, C9orf153, TUBB8, CERK, CD244, GRAMD4, STK39, TCERG1L, ZSWIM6, TG, MIR3201, IPCEF1, LOC284933, MCTP1, ACR, ZNF365, ALG12, OPTN,
PRPF18, PIM3, IL17REL, LHFPL3, ADORA2A-AS1, LOC283070, MACROD2-AS1, MIR4535, LOC285627, CDNF, GMEB2, MAPK8IP2, KAT6A, LOC90834, MCM10, ZBED4, MIR1265, NF2, SNX24, PHYH, UCMA, BEND7, SEPHS1, TUBGCP6, MOV10L1,
MIR4480, HSPA14, SEC61A2, DHTKD1, NUDT5, AP3M2, SCO2, KLHDC7B, SYCE3, LMF2, MIOX, NCAPH2, ADM2, ARSA, BRD1, LINC00965, HDAC10, MAPK12, PANX2, UPF2, GINS4, CHKB-DT, MYO18B, SHANK3, MIR486-1,
NKX6-3, PLAT, MRPL19, LOC100130964, DDT, TSLIG2, PLD5, GOLGA7, SPAG16, MAPK11, CALML5, UCN3, TUBAL3, CALML3, NET1, MLC1, LINC00348, WHAMMP1, CHRNA6, THAP1, MIR4469, CDC123, TYMP, LINC00710, SFTA1P,
ZNF292, CELF2-AS2, PRKCQ-AS1, PRKCQ, LIMCH1, BTBD9, ANKRD16, IL15RA, DKK4, VDAC3, USP17L4, USP17L1, PROSER2-AS1, AKR1C8, PLXNB2, OR4M2, ECHDC3, SFRP1, RNF170, TRAPPC9, CHKB, KAZN, SMIM19, SLC6A12, IP6K3,
ITIH2, KIN, ATP5F1C, MAGI2, FBH1, DSE, POLB, TASOR2, GDI2, FNTA, HGSNAT, MIR3155B, MIR3155A, DENND6B, POMK, PROSER2, DGKG, USP6NL, HOOK3, CHRNB3, AKR1C1, IDO1, TANGO2, ITIH5, GATA3-AS1,
LOC399715, TAF3, ADAM18, RBM17, AKR1C2, PLPP5, TRABD, SELENOO, CRELD2, STAR, LSM1, EDA, BAG4, SLC20A2, PRKCZ, LINC00705, MANCR, EIF4EBP1, LETM2, ASH2L, PITRM1-AS1, SFMBT2, ADAM2, TCIM, GATA3,
DDHD2, ADRB3, SLC39A11, FCGR1CP, CCDC3, GPAT4, FAM66B, AKR1E2, GOT1L1, AKR1C4, ZNF703, LOC728024, NSD3, HTRA4, TM2D2, CPNE5, SBF1, ADAM32, ADARB2-AS1, DIP2C-AS1, MIR5699, LINC00200, IDI1, IDI2-AS1, IDI2,
GTPBP4, LARP4B, PLPBP, ERLIN2, CHRFAM7A, LINC03042, ZNF705G, IKBKB, PITRM1, RAB11FIP1, BRF2, CUL2, IL2RA, PLEKHA2, PIAS2, ADGRA2, KLF6, LINC00700, TBC1D22A, TACC1, TTC7B, LINC00707, PPP6R2, AKR1C6P, PFKP,
CNTNAP5, TRIM64B, CAMK2D, DAPK1, DOCK1, MISO1, AKR1C3, ZMYND11, FAM90A10, FAM90A7, FAM107B, MIR3667HG, NLGN1, TSC1, WDR37, EPHB1, LINC01060, DEFB116, SPAG11A, ATG7, SGSM1, NPIPB5, SMG1P1, DEFB115, CNTN5,
ADAM9, DEFB4B, GMDS-DT, LINC-PINT, TAFA5, DEFB4A, ZNF705B, ANK1, UNC5D, CELF2, SLC8A1
